Organism: Mus musculus
Source: miEAA, NPInter mature

microRNAs (3):
mmu-miR-1894-3p, mmu-miR-28a-3p, mmu-miR-708-3p

microRNA set: Kif20a
